myeloid dendritic cell activation involved in immune response
Homo sapiens, miEAA, miRPathDB GO Biological process mature

microRNAs (1):
hsa-miR-877-3p
